# JNJ-26483327

Organism: Homo sapiens
Source: Harmonizome dataset DGIdb Drug Targets 2026
Set type: drug
Association: protein-drug associations by data aggregation and curation
Measurement: association by data aggregation

Genes (9):
FYN, LYN, LCK, FLT4, ERBB4, SRC, ERBB2, YES1, EGFR

Link: https://dgidb.org/results?searchType=drug&searchTerms=JNJ-26483327
